acetyl-CoA transmembrane transport
Macaca mulatta, Gene Ontology annotations

The process in which acetyl-CoA is transported across a membrane. Acetyl-CoA is a derivative of coenzyme A in which the sulfhydryl group is acetylated; it is a metabolite derived from several pathways (e.g. glycolysis, fatty acid oxidation, amino-acid catabolism) and is further metabolized by the tricarboxylic acid cycle. It is a key intermediate in lipid and terpenoid biosynthesis.

Identifier: GO:0035348
Synonyms: acetyl-CoA membrane transport
Parent terms: is a acetyl-CoA transport; is a purine-containing compound transmembrane transport
Aspect: biological process
Evidence codes: IBA biological aspect of ancestor; IEA electronic annotation

Genes annotated directly (1):
- SLC33A1 (solute carrier family 33 member 1): involved in, IEA; IBA
